Organism: Homo sapiens
Source: Harmonizome dataset CCLE Cell Line Gene Expression Profiles
Set type: cell line
Association: gene-cell line associations by differential expression of gene across cell lines
Measurement: gene expression by microarray

High expression (376):
CCDC81, KIF6, ASPNAT, MOCS2, NDUFS4, PELO, NICOL1, TMEM129, UVRAG, CBX3, UVRAG-DT, HNRNPA2B1, CTBP1-DT, ADD1, FBXL7, SLCO2B1, IL1RAPL1, ACSM5, NELFA, LOC100128653, LINC02915, UVSSA, KLHL35, NSD2, DGAT2,
INTS1, CTBP1, TACC3, SERPINH1, WDR70, NOP14, HTT, MOSPD2, CCND1, EXOC3-AS1, TSPYL2, RIMOC1, FANCB, ABL2, LTO1, USP51, POLR1F, TAX1BP1, LMBRD2, TTC33, GRK4, GDNF, EMSY, LETM1, CASQ2,
TPCN2, PPP1R3F, RPS3, FAM53A, SNX10, SLBP, CRELD2, CCDC90B, NNT, MAGT1, IL24, FOXD3, CHRDL2, MAEA, NIM1K, C5orf34, LINC00310, CDC34, FRMPD3, WNT11, SLC23A2, LOC100506368, ABCB4, ARHGEF11, MFSD12,
DDIAS, AIM2, WDR19, RHOJ, TMTC2, PKNOX2, VPS13D, NIPBL, PLEKHB1, TFAP2A, PRRG1, MECP2, TMEM231, PLP1, EXOC3, LOC401068, SYNGR1, CRIPAK, KRABD4, RICTOR, NXF3, IGHMBP2, PHACTR1, GPR3, LOC285000,
AHRR, INTS4, ZBTB35, MOG, ZNF622, SVIP, HLA-DRB6, LOC257396, NKAP, TNS3, KIRREL1, PRCP, LOC648987, KLF9, KAT2B, CCL18, CCL28, RSF1, MMGT1, ALG8, DAG1, NUP155, RAD1, HPS5, OTULIN,
SEC61G, GOLPH3, RAP2A, ZFR, LINC00327, NES, FAM167B, CADM4, TARS1, MTMR9LP, RRM2B, MAP2K2, DNAJC21, TMEM171, AAMDC, NSDHL, OLFML2A, LOC285768, TRIM2, CFI, STEAP1B, PDZRN3, MCC, PHLDA3, KIF17,
RFTN2, LOC100507516, LANCL2, PABPC5, INSL6, CETN2, CDH19, ACER3, PPT2, LOC100287896, SLC22A11, TMEM50B, SH3BP2, SHROOM4, HMGCS1, CNP, DROSHA, ZNF503-AS1, A2M, C4orf54, NCK2, HLA-DMA, ATP7A, MYOT, RAI14,
FZD4, GINS4, MCF2L, FRMD5, HLA-DPA1, HS6ST3, TMEM164, PIGA, SLC28A3, KIF3A, MANF, TRPM3, PGM2, RCAN1, PLXNB3, SNX30, LYSMD3, FBXO4, PRKAA1, SIPA1L2, IGSF5, SOX10, CTCFL, TMPRSS5, C5orf22,
SLC39A12, ARMCX1, SRGAP2, CC2D1B, NOX4, LOC100506459, ZCCHC24, SLC1A4, SPATA22, AGPAT1, MDGA2, SYNM, SHROOM2, CERT1, NAP1L2, GPR146, RAB11FIP2, RFC1, LGI4, MYLK4, STEEP1, HLA-DRB1, RTP4, SLC41A1, PTCHD4,
CLMN, FZD9, PDE1C, ZFAND2A, EEA1, NKAIN3, BEST1, PCDHB4, KIAA1755, OCA2, ASB9, NACC2, MPZ, CLNS1A, FAM43A, CCNJL, CLCN4, KCTD21, AEN, ATOH8, ABCA8, TCEAL9, SLITRK2, FOXF1, PPP1R12B,
MEGF10, LINC00323, EIF2AK4, CCDC184, OPCML, H1-9P, SLC9A6, VAMP4, LOC643085, TCEAL8, RENBP, TCEAL1, TCEAL4, FBLN2, S100B, COLEC11, NOP14-AS1, FAM225A, ARK2N, EN2, FOXL2, HSPA2, LZTS2, DACT1, HSPB8,
ARMCX3, TPGS1, CYP2U1, CLDN14, NTNG2, BIRC7, B3GAT1, BCAS3, CDKN1A, PIAS2, RAB9B, LAMP2, MOSMO, CTSD, INPP5F, FOXF2, HLA-DOA, BRIX1, MAF, LINC00685, BEX5, ACBD3, GUCY1A2, FDCSP, DCAF4L1,
LPCAT2, MRPL21, RNASE1, TMEM106B, NIBAN1, HLA-DMB, HYCC1, OR3A1, RHOBTB3, SH3PXD2A, ZNF75D, PARD6G, LOC285847, KCNQ1OT1, PRELP, INTS15, CALR, HLA-DQA1, EXTL1, ZMAT3, CSRP2, CARD6, F8, ZNF536, TXK,
RUNX3, KHDRBS3, AP5Z1, LYPD1, GDPD5, ACSS3, NAP1L3, TMEM267, TMX4, SLC2A13, CABLES1, FKBP1A, TYMSOS, LOC284561, HMG20B, DNAJB11, IFIT5, ITGB8, BCL9, LINC00518, UBQLN2, WARS1, FAM66C, RNF125, SERTAD2,
IRGQ, IFITM10, MIR9-2HG, GPR85, RGS2, CTNNB1, ZC3H7A, ENTPD4, RLIM, PTPRG, WDR13, TSPAN11, ANKRD12, SPRTN, UBE2A, CADM1, LOXL3, NT5DC3, NLGN4Y, SDK1, ABCA9, HOXC13, ACAN, ETV1, GAL3ST4,
FGD1

Low expression (354):
ACYP1 FAM171A2 TMEM216 CHI3L1 MUSK IFNW1 C15orf32 NDUFA10 KCNJ4 GNAI3 RPS27A LOC100507316 ARG1 MTRF1 FLOT2 HTR1D RBM8A HDHD3 LOC401317 ZNF483 ZNF286A BCAT2 RPP25L COASY MPZL1
CLDN5 ANAPC4 RASL10B CNTROB H4C5 UBAP2 KIF19 SLC22A1 PCGF3 CPXM1 RMND1 ST6GALNAC4 EIF4E2 LATS1 MZB1 TAS1R2 DRC3 VTA1 VRTN LOC100505870 GPER1 AP1G2 HNRNPA1 RNF4 CABP7
TPD52L3 ADAP2 HNRNPA3P1 LRRC74A TFB1M C19orf81 CRYBB1 ELP5 FLJ13224 ABHD1 SEMA3F FLJ20712 LRRFIP1 SIRT7 NEUROG3 SNTG2 DDN MFAP4 RARS2 MFF SYT4 SLC43A2 NME3 UBASH3A SPTBN2
EDN2 IMPDH1 KREMEN2 PSMC2 RPL15 LYSMD1 CNGB1 CCNC C5orf63 CD52 QRSL1 TRPV5 MPPED1 LOC100507065 CKMT2 ZNF169 MRPS31 ATP1A3 RTP1 ADAMTS14 CSF3 LOC644135 FARSB TMEM277P WTAP
AVP ZAR1 SNHG29 COPS7B SLC26A1 ZNF207 TRPC4 DEPDC4 TMEM91 ADAMTS13 MRPL18 TNS4 AGFG1 MSI1 SRSF6 PSMA5 RAPSN ING5 CXCR6 DUS2 METTL8 NT5C MICAL1 TAS2R5 TMEM167B
SLC35F4 LRSAM1 C11orf65 AHSP JPT1 NUDT5 ADGRF5 SEPTIN4 EQTN NF1 KCNU1 PCDHGA10 TDRKH LRRC75A RBP5 DRG2 SHANK2-AS3 SCCPDH LACRT RPP38 TNFRSF10C PTPN5 SACK1F SH3GLB2 ZNF35
RLIG1 PHF20 TBPL1 ACTL7B SPDYE1 UBE2G1 PXMP2 SNX5 CLUH TRAV23DV6 MAPK12 ZBP1 TTC19 AMN GSTZ1 SMIM20 GLOD4 DLL4 DNAJA2 PHF10 CD72 PRDX2 REPS1 UTP6 NLRP4
PSORS1C3 STOML2 SGSM2 SLC38A1 BID PTCH2 UBAP1 UBE2F IL10RA TMC8 THSD7B IRF5 SASH3 NHERF1 ADAMTS10 ZDHHC12 NUP43 MT1M LRRC61 PERM1 SCARNA2 CPLX2 ZFAS1 C17orf75 RPL28
MCF2 SUPT20H HOXC12 OSBP2 RAMP1 ZDHHC22 SCUBE1 PEX7 RAC3 PHF11 MRPL10 HTR1E FPR2 SCAND2P ADAT2 PDCD2 SPATA4 ORC3 LOC100505635 TMEM44 COX6B2 ALPG TMEM178A H3C11 ZCCHC4
TSPYL1 SLC68A1 HORMAD1 TRMT44 FABP2 PGLYRP3 CST6 LOC100631378 MAP6D1 LIPF ATP5F1D UPB1 LOC286177 EIF2S2 ASB1 SFRP5 CHTF8 DLX5 DPP3 ACADS COX10 CLCN1 KLK9 PA2G4 PRDM16
ACAP1 SLC38A3 CUX2 CST9 AHSA2P AFMID OSBPL9 GFUS PRKACG ADAM1A MMP13 NFX1 FCGR3B PBLD TJP3 MSMB MLLT6 ABCC9 MFSD6 MUC13 KCND1 IPCEF1 MMADHC SMIM43 PM20D2
RTN4RL2 SYNCRIP UGT1A8 ATP8B4 SEPTIN12 BLOC1S4 LETMD1 CCDC106 ANKRD33B LGALS2 IQUB DEXI PGAP2 ELAC2 CXCR2 NT5DC1 PLEKHG5 CD248 NECAB3 ALDH1B1 WDR6 NEXN-AS1 CHRD ZEB1-AS1 H3-4
AGL P2RX2 DYDC1 NOSTRIN MRPL44 DPT DUSP28 OR2J3 CD2AP TCEA2 ECI1 FLT3 RHBDD1 PYM1 CLASRP APH1B METTL16 BSG GPX2 PIH1D1 METTL9 C1QBP CCDC125 MGC15705 TMEM18
RDM1 GRPEL1 S100A5 SSC4D TMEM80 ZFP90 MARCHF6 HEBP2 C17orf58 MINK1 LGI1 NPC1L1 C6orf120 LURAP1 GPR153 PRSS8 B3GNT7 LINC00479 C11orf16 ACTR3C LCN15 H4C13 BMP8A SUSD3 RND1
HSDL2 LOXHD1 DPEP3 ZIC5

Gene set: HS852T
